GO term: oxidoreductase activity, acting on single donors with incorporation of molecular oxygen
Species: Xenopus laevis
Database: Gene Ontology annotations
Description: Catalysis of an oxidation-reduction (redox) reaction in which hydrogen or electrons are transferred from one donor, and molecular oxygen is incorporated into a donor.
Identifier: GO:0016701
Parent terms: is a oxidoreductase activity
Child terms with annotated genes: oxidoreductase activity, acting on single donors with incorporation of molecular oxygen, incorporation of two atoms of oxygen (21); inositol oxygenase activity (2)
Aspect: molecular function
Evidence codes: IEA electronic annotation

Genes annotated directly (3):
- hpd.L (4-hydroxyphenylpyruvate dioxygenase L homeolog): enables, IEA
- hpdl.S (4-hydroxyphenylpyruvate dioxygenase like S homeolog): enables, IEA
- hpd-like.2.L (4-hydroxyphenylpyruvate dioxygenase like gene 2 L homeolog): enables, IEA

Further genes annotated to more specific terms (20):
cdo1.L, miox.L, bco2l.L, hgd.L, tdo2.L, ethe1.L, cdo1.S, bco1.L, haao.L, adi1.L, ado.S, miox.S, ado.L, bco2.L, rpe65.L, pir.L, ido2.L, alox5.L, alox12b.S, rpe65.S
